Organism: Homo sapiens
Source: Harmonizome
Statements describing functions of genes distilled from biomedical publications

COL11A1, COL11A2 (fibrochondrogenesis)
ABCD1, PRKAA1 (adrenomyeloneuropathy)
MSN, PDZD8 (pdzd8; PDZ domain containing 8.  (NCBI Entrez Gene Database, 118987))
PRORP, PSMA6 (kiaa0391; KIAA0391.  (NCBI Entrez Gene Database, 9692))
COX6C, MIR4276 (vic)
POLR2A, SNAPC1 (snapc1; small nuclear RNA activating complex, polypeptide 1, 43kDa.  (NCBI Entrez Gene Database, 6617))
DENND1B, FLCN, MADD (denn)
ENTPD3, NME1 (exopolyphosphatase)
FKBP15, WASHC5, WASHC4, TFAP2A, WASH6P (kiaa1033; KIAA1033. This gene encodes a component of the WASH complex, which functions in the intracellular transport of endosomes. Mutations in this gene have been detected in individuals with autosomal recessive mental retardation. Alternative splicing results in multiple transcript variants. [provided by RefSeq, Jun 2014] (NCBI Entrez Gene Database, 23325))
DNM1, SNPH (syntaphilin)
ICAM1, MYADM, RAC1 (myadm; myeloid-associated differentiation marker.  (NCBI Entrez Gene Database, 91663))
GRK1, SAG (oguchi)
NOVA2, SCN1A (nova2)
TLR2, TLR4 (mannuronic)
CXCL8, CYP3A4, PTAFR (ginkgolide)
LRIG1, LRIG2 (lrig2; leucine-rich repeats and immunoglobulin-like domains 2.  (NCBI Entrez Gene Database, 9860))
DSG2, JUN, PHOX2A, RAB3D, SCG2 (secretogranin)
CDKN2A, IDO1 (zebularine)
BDNF, COMT, PRODH, PRODH2, RGS4 (prodh)
DNTT, HIF1A, KAT2B (etp)
NEU1, NEU3, NEU4 (sialidases)
ANKH, HBA2, HBB, HBD (microcytosis; the presence of unusually small erythrocytes in the circulating blood (Mammalian Phenotype Ontology, MP_0002813))
BCL2, CCNB1, GADD45G, PREX1, STAT3 (cucurbitacin)
LAPTM4A, LAPTM4B, MATN3, SLC22A2 (laptm4a; lysosomal protein transmembrane 4 alpha. This gene encodes a protein that has four predicted transmembrane domains. The function of this gene has not yet been determined; however, studies in the mouse homolog suggest a role in the transport of small molecules across endosomal and lysosomal membranes. [provided by RefSeq, Jul 2008] (NCBI Entrez Gene Database, 9741))
CHML, OPN3 (chml; choroideremia-like (Rab escort protein 2). The product of the CHML gene supports geranylgeranylation of most Rab proteins and may substitute for REP-1 in tissues other than retina. CHML is localized close to the gene for Usher syndrome type II. [provided by RefSeq, Jul 2008] (NCBI Entrez Gene Database, 1122))
LRP2, MT1A, MT2A (mti)
DPYSL4, TP53 (dpysl4; dihydropyrimidinase-like 4.  (NCBI Entrez Gene Database, 10570))
SLC13A3, SLC22A6 (ncarbamoylglutamate)
STYXL1, TAB1 (pseudophosphatase)
CD46, IL18 (microorganism)

Collection: GeneRIF Biological Term Annotations
